Organism: Homo sapiens
Source: miEAA, NPInter mature

microRNAs (16):
hsa-miR-1208 hsa-miR-138-2-3p hsa-miR-15b-3p hsa-miR-4256 hsa-miR-3136-5p hsa-miR-181c-3p hsa-miR-493-3p hsa-miR-1303 hsa-miR-3202 hsa-miR-181b-5p hsa-miR-181d-5p hsa-miR-628-3p hsa-miR-597-5p hsa-miR-181a-3p hsa-miR-4303 hsa-miR-4262

microRNA set: THRB
